# WP_SREBF_AND_MIR33_IN_CHOLESTEROL_AND_LIPID_HOMEOSTASIS

Organism: Homo sapiens
Source: MSigDB 2026.2.Hs, WikiPathways

SREBF and miR33 in cholesterol and lipid homeostasis

Members (16):
ABCA1 FASN HMGCR HMGCS1 LDLR MED15 MTOR NR1H3 PPARA PPARGC1A PRKAA1 SCD SIRT1 SIRT6 SREBF1 SREBF2

Exact source: WP2011
